# Recurrent gastroenteritis

Organism: Homo sapiens
Source: Human Phenotype Ontology gene annotations

Increased susceptibility to gastroenteritis, an infectious inflammationof the stomach and small intestines manifested by signs and symptoms such as diarheas and abdominal pain, as manifested by recurrent episodes of gastroenteritis.

Genes with this phenotype in their diseases (14):
- ADAT3 (adenosine deaminase tRNA specific 3): Intellectual disability-strabismus syndrome (ORPHA:363528, occasional)
- IRF9 (interferon regulatory factor 9): immunodeficiency 65, susceptibility to viral infections (OMIM:618648)
- FOXP3 (forkhead box P3): Immune dysregulation-polyendocrinopathy-enteropathy-X-linked syndrome (ORPHA:37042, occasional)
- DOCK11 (dedicator of cytokinesis 11): autoinflammatory disease, multisystem, with immune dysregulation, X-linked (OMIM:301109, 3/4)
- ADAM17 (ADAM metallopeptidase domain 17): Neonatal erythroderma-autoinflammation-inflammatory bowel disease syndrome (ORPHA:294023, frequent)
- MAN2B1 (mannosidase alpha class 2B member 1): Alpha-mannosidosis, infantile form (ORPHA:309282, frequent); Alpha-mannosidosis, adult form (ORPHA:309288, occasional)
- SPINK5 (serine peptidase inhibitor Kazal type 5): Netherton syndrome (OMIM:256500, 4/7)
- SLC35C1 (solute carrier family 35 member C1): Leukocyte adhesion deficiency type II (ORPHA:99843, occasional)
- BLM (BLM RecQ like helicase): Bloom syndrome (ORPHA:125, occasional)
- CD3G (CD3 gamma subunit of T-cell receptor complex): combined immunodeficiency due to CD3gamma deficiency (OMIM:615607)
- CD3E (CD3 epsilon subunit of T-cell receptor complex): immunodeficiency 18 (OMIM:615615)
- VPS33A (VPS33A core subunit of CORVET and HOPS complexes): Mucopolysaccharidosis-like syndrome with congenital heart defects and hematopoietic disorders (ORPHA:505248, frequent)
- SP110 (SP110 nuclear body protein): Hepatic veno-occlusive disease-immunodeficiency syndrome (ORPHA:79124, frequent)
- DCLRE1C (DNA cross-link repair 1C): T-B-NK+ severe combined immunodeficiency due to DCLRE1C deficiency (ORPHA:275, occasional)

Identifier: HP:0031123
Parent terms: is a Recurrent infection of the gastrointestinal tract
